# post-embryonic organ morphogenesis

Organism: Homo sapiens
Source: Harmonizome dataset GO Biological Process Annotations 2015
Set type: biological process

Morphogenesis, during the post-embryonic phase, of a tissue or tissues that work together to perform a specific function or functions. Morphogenesis pertains to process in which anatomical structures are generated and organized. Organs are commonly observed as visibly distinct structures, but may also exist as loosely associated clusters of cells that work together to perform a specific function or functions. (Gene Ontology, GO_0048563)

Genes (6):
HMGN1 BAX BAK1 BCL2L11 GRXCR1 MYO7A

Link: http://amigo.geneontology.org/amigo/term/GO:0048563
